Organism: Homo sapiens
Source: miEAA, miRTarBase mature

microRNAs (33):
hsa-miR-6747-3p, hsa-miR-660-3p, hsa-miR-1193, hsa-miR-2392, hsa-miR-6829-3p, hsa-miR-3152-3p, hsa-miR-6858-3p, hsa-miR-4763-5p, hsa-miR-6778-3p, hsa-miR-6836-3p, hsa-miR-378a-5p, hsa-miR-1343-3p, hsa-miR-6790-3p, hsa-miR-4676-5p, hsa-miR-331-3p, hsa-miR-6826-3p, hsa-miR-575, hsa-miR-6852-5p, hsa-miR-6810-3p, hsa-miR-1976, hsa-miR-6783-3p, hsa-miR-6821-3p, hsa-miR-6742-3p, hsa-miR-6848-3p, hsa-miR-23a-5p,
hsa-miR-6894-3p, hsa-miR-6801-3p, hsa-miR-6791-3p, hsa-miR-6843-3p, hsa-miR-4662a-5p, hsa-miR-5001-3p, hsa-miR-939-3p, hsa-miR-23b-5p

microRNA set: C20orf144
